acetylcholine receptor signaling pathway
Homo sapiens, Harmonizome dataset GO Biological Process Annotations 2025

Link: http://amigo.geneontology.org/amigo/term/GO:0095500
Set type: biological process
Association: gene-biological process associations from curated gene annotations
Measurement: association by literature curation

Genes (36):
- CHRM3 (cholinergic receptor muscarinic 3)
- CHRNB1 (cholinergic receptor nicotinic beta 1 subunit)
- CHRNA1 (cholinergic receptor nicotinic alpha 1 subunit)
- CHRNA3 (cholinergic receptor nicotinic alpha 3 subunit)
- GNA11 (G protein subunit alpha 11)
- GNAQ (G protein subunit alpha q)
- CHRNA4 (cholinergic receptor nicotinic alpha 4 subunit)
- CHRNB2 (cholinergic receptor nicotinic beta 2 subunit)
- CHRM4 (cholinergic receptor muscarinic 4)
- CHRFAM7A (CHRNA7 (exons 5-10) and FAM7A (exons A-E) fusion)
- LY6E (lymphocyte antigen 6 family member E)
- CHRNA5 (cholinergic receptor nicotinic alpha 5 subunit)
- CDK5R1 (cyclin dependent kinase 5 regulatory subunit 1)
- CHRNG (cholinergic receptor nicotinic gamma subunit)
- CHRNA6 (cholinergic receptor nicotinic alpha 6 subunit)
- LYNX1 (Ly6/neurotoxin 1)
- RGS10 (regulator of G protein signaling 10)
- GNB1 (G protein subunit beta 1)
- LYPD1 (LY6/PLAUR domain containing 1)
- AGRN (agrin)
- LY6G6F (lymphocyte antigen 6 family member G6F)
- CHRNB3 (cholinergic receptor nicotinic beta 3 subunit)
- CHRND (cholinergic receptor nicotinic delta subunit)
- CHRM1 (cholinergic receptor muscarinic 1)
- CHRNE (cholinergic receptor nicotinic epsilon subunit)
- SLURP2 (secreted LY6/PLAUR domain containing 2)
- RGS8 (regulator of G protein signaling 8)
- CHRM2 (cholinergic receptor muscarinic 2)
- CHRM5 (cholinergic receptor muscarinic 5)
- LY6S (lymphocyte antigen 6 family member S)
- PLCB1 (phospholipase C beta 1)
- PSCA (prostate stem cell antigen)
- CHRNA2 (cholinergic receptor nicotinic alpha 2 subunit)
- LY6H (lymphocyte antigen 6 family member H)
- GRK2 (G protein-coupled receptor kinase 2)
- CHRNB4 (cholinergic receptor nicotinic beta 4 subunit)
